Organism: Caenorhabditis elegans
Source: WormEnrichr library GO Biological Process GeneRIF Predicted zscore
Set type: genes predicted for the term from their co-expression with genes already linked to it

Genes (200):
pipp-4P, F23D12.2, Y56A3A.16, rev-3, vab-1, egg-2, suco-1, meg-1, ima-1, cept-2, F33G12.3, puf-8, acs-4, acs-19, C01F1.6, F46B6.5, edc-3, plk-3, F02E8.4, num-1, marc-3, slfl-5, ptr-2, acs-13, mtm-6,
samp-1, cey-2, elli-1, zyg-9, ubxn-6, wee-1.3, gldi-2, ehbp-1, drp-1, dagl-2, T11G6.5, usp-4, K09E3.7, spn-4, dab-1, sqv-7, npp-9, mre-11, parp-1, fsn-1, puf-3, C09D4.4, Y43E12A.3, nfx-1, ZK688.5,
sel-11, ttc-17, cogc-5, F45F2.10, oops-1, R10H10.7, rml-1, M106.2, lmd-3, ppm-1.A, oma-2, cyld-1, nefr-1, ptc-1, mrp-4, hmp-2, gla-3, pqn-59, sqv-1, mex-1, pup-2, ints-2, dgk-4, ima-2, par-3,
sumv-1, T09F3.2, ufd-3, abi-1, sup-17, wdr-5.3, aap-1, F41H10.3, perm-5, usp28, clk-2, cgh-1, trcs-1, aka-1, xnd-1, gfat-2, mip-1, eif-2A, usp-46, picc-1, sahd-1, uba-1, F26G1.1, nemp-1, gld-3,
nte-1, ifet-1, sel-5, klc-1, puf-7, gtbp-1, efa-6, cbd-1, T23B12.6, bath-44, larp-5, hrde-1, mes-1, mex-5, cdc-48.1, puf-6, C50B6.3, gld-1, acly-2, vps-35, obr-4, R04D3.3, dnj-5, F55A12.5, tbc-2,
T19B4.5, tbcd-1, kin-4, cpb-3, tbc-20, gei-17, bath-40, deps-1, let-92, srgp-1, puf-11, glp-1, cpg-1, mogs-1, F31F6.2, C50E3.5, vacl-14, rskn-1, rad-54.L, lat-1, gex-3, hum-1, ikke-1, let-711, C17H12.2,
clh-5, W06B4.1, apr-1, zif-1, crml-1, egg-1, F54E12.2, C32D5.10, mut-7, xrep-4, lotr-1, egg-3, wago-1, mtm-3, pod-1, farl-11, T24D1.2, sun-1, hrpk-1, F56C9.10, efr-3, cye-1, daz-1, B0303.4, algn-8,
gon-14, gldi-5, sqv-5, puf-5, K12D12.5, cyp-31A2, trcs-2, zyg-11, F26F2.7, mex-6, lin-36, algn-9, npp-7, maco-1, usip-1, Y59A8B.21, ZK973.1, scav-2, pgap-1, hxk-1, mip-2, gld-4, rme-2, lst-4, hpo-40

Set: cysteine biosynthetic process (GO:0019344)
